# post-vent vasculature

Organism: Danio rerio
Source: Alliance of Genome Resources curated wild-type expression
Aspect: zebrafish anatomy

Is an interconnected tubular multi-tissue structure that contains fluid that is actively transported around the post-vent region. This is frequently referred to as tail vasculature in the zebrafish community.

Genes expressed here (25):
- arnt2 (aryl hydrocarbon receptor nuclear translocator 2): (Pharyngula:Prim-25, RNA in situ) PMID:12151636; (Hatching:Long-pec, RNA in situ) PMID:12151636
- cdh5 (cadherin 5): (Pharyngula:Prim-5, RNA in situ) PMID:18094332; (Pharyngula:Prim-5, RNA in situ) PMID:17722983
- col12a1a (collagen, type XII, alpha 1a): (Pharyngula:Prim-5, RNA in situ) PMID:18983916
- cyp1a (cytochrome P450, family 1, subfamily A): (Hatching:Long-pec, immunohistochemistry) PMID:12151636
- dab2 (DAB adaptor protein 2): (Pharyngula:Prim-5, RNA in situ) PMID:17722983
- efnb2a (ephrin B2a): (Pharyngula:Prim-15, RNA in situ) PMID:17722983
- emilin1a (elastin microfibril interfacer 1a): (Pharyngula:Prim-5, RNA in situ) PMID:18095348
- emilin2a (elastin microfibril interfacer 2a): (Pharyngula:Prim-5, RNA in situ) PMID:18095348; (Hatching:Long-pec, RNA in situ) PMID:18095348
- fbn3 (fibrillin 3): (Segmentation:20-25 somites, RNA in situ) PMID:18816837
- fli1 (Fli-1 proto-oncogene, ETS transcription factor): (Pharyngula:Prim-5, RNA in situ) PMID:18377889
- flt4 (fms related receptor tyrosine kinase 4): (Pharyngula:Prim-5, RNA in situ) PMID:17722983
- gata1a (GATA binding protein 1a): (Larval:Day 4, RNA in situ) PMID:17559829
- hbbe1.1 (hemoglobin beta embryonic-1.1): (Larval:Day 4, RNA in situ) PMID:17559829
- kdrl (kinase insert domain receptor like): (Pharyngula:Prim-5, RNA in situ) PMID:23959107; (Pharyngula:Prim-5, RNA in situ) PMID:18094332; 3 more
- lmo2 (LIM domain only 2 (rhombotin-like 1)): (Larval:Day 4, RNA in situ) PMID:17559829
- mir126a (microRNA 126a): (Pharyngula:Prim-5, RNA in situ) PMID:21288128
- mmp2 (matrix metallopeptidase 2): (Hatching:Long-pec, RNA in situ) PMID:23326364; (Pharyngula:Prim-5, RNA in situ) PMID:23326364; 1 more
- myb (MYB proto-oncogene, transcription factor): (Larval:Day 4, RNA in situ) PMID:17559829
- notch3 (notch receptor 3): (Pharyngula:Prim-5, RNA in situ) PMID:17722983
- pierce1 (piercer of microtubule wall 1): (Pharyngula:Prim-5, RNA in situ) PMID:21288128
- pja2 (praja ring finger ubiquitin ligase 2): (Pharyngula:Prim-5, RNA in situ) PMID:28966725
- runx1 (RUNX family transcription factor 1): (Larval:Day 4, RNA in situ) PMID:17559829
- tal1 (T-cell acute lymphocytic leukemia 1): (Larval:Day 4, RNA in situ) PMID:17559829
- tek (TEK tyrosine kinase, endothelial): (Pharyngula:Prim-5, RNA in situ) PMID:18377889
- tie1 (tyrosine kinase with immunoglobulin-like and EGF-like domains 1): (Pharyngula:Prim-5, RNA in situ) PMID:18377889

Further genes annotated to more specific terms (132):
- adarb1b (adenosine deaminase RNA specific B1b)
- agtr2 (angiotensin II receptor, type 2)
- ahr2 (aryl hydrocarbon receptor 2)
- amotl2a (angiomotin like 2a)
- antxr1c (ANTXR cell adhesion molecule 1c)
- apln (apelin)
- aplnrb (apelin receptor b)
- aqp1a.1 (aquaporin 1 (Colton blood group) a, tandem duplicate 1)
- aqp8a.1 (aquaporin 8a, tandem duplicate 1)
- arap3 (ArfGAP with RhoGAP domain, ankyrin repeat and PH domain 3)
- arhgap29a (Rho GTPase activating protein 29a)
- arhgef9b (Cdc42 guanine nucleotide exchange factor 9b)
- atoh8 (atonal bHLH transcription factor 8)
- birc2 (baculoviral IAP repeat containing 2)
- cald1b (caldesmon 1b)
- cav1 (caveolin 1)
- ccl25b (C-C motif chemokine ligand 25b)
- cd248b (CD248 molecule, endosialin b)
- cldn5b (claudin 5b)
- cnn2 (calponin 2)
- colec12 (collectin subfamily member 12)
- cpn1 (carboxypeptidase N subunit 1)
- crip2 (cysteine rich protein 2)
- cxcr4a (C-X-C motif chemokine receptor 4a)
- dlc (deltaC)
- dll4 (delta like canonical Notch ligand 4)
- dre-mir-107 (microRNA 107)
- dre-mir-221 (microRNA 221)
- dre-mir-222 (microRNA 222)
- dusp5 (dual specificity phosphatase 5)
- ece1 (endothelin converting enzyme 1)
- elmo1 (engulfment and cell motility 1 (ced-12 homolog, C. elegans))
- emilin2b (elastin microfibril interfacer 2b)
- eng (endoglin)
- engl (endoglin, like)
- epas1b (endothelial PAS domain protein 1b)
- erg (ETS transcription factor ERG)
- esama (endothelial cell adhesion molecule a)
- esm1 (endothelial cell specific molecule 1)
- ets1 (ETS proto-oncogene 1, transcription factor)
- etsrp (ETS1-related protein)
- etv6 (ETS variant transcription factor 6)
- fabp4a (fatty acid binding protein 4a)
- fgd5a (FYVE, RhoGEF and PH domain containing 5a)
- fgfr1a (fibroblast growth factor receptor 1a)
- fgfr2 (fibroblast growth factor receptor 2)
- fli1rs (Fli-1 proto-oncogene, ETS transcription factor-related sequence)
- flt1 (fms related receptor tyrosine kinase 1)
- fmnl2a (formin like 2a)
- fmnl3 (formin like 3)
- foxc1a (forkhead box C1a)
- foxc1b (forkhead box C1b)
- gata2a (GATA binding protein 2a)
- gtpbp1l (GTP binding protein 1, like)
- hapln3 (hyaluronan and proteoglycan link protein 3)
- her12 (hairy-related 12)
- hey2 (hes related family bHLH transcription factor with YRPW motif 2)
- hhex (hematopoietically expressed homeobox)
- hif1ab (hypoxia inducible factor 1 subunit alpha b)
- hlx1 (H2.0 like homeo box 1)
- hspa12b (heat shock protein family A (Hsp70) member 12B)
- hspg2 (heparan sulfate proteoglycan 2)
- igfbp7 (insulin like growth factor binding protein 7)
- iqgap1 (IQ motif containing GTPase activating protein 1)
- itga5 (integrin subunit alpha 5)
- itga9 (integrin subunit alpha 9)
- itgav (integrin subunit alpha V)
- itgb3b (integrin subunit beta 3b)
- kank3 (KN motif and ankyrin repeat domains 3)
- kcng4b (potassium voltage-gated channel modifier subfamily G member 4b)
- kdr (kinase insert domain receptor (a type III receptor tyrosine kinase))
- klf2a (KLF transcription factor 2a)
- klf2b (KLF transcription factor 2b)
- lama4 (laminin subunit alpha 4)
- ldb2a (LIM domain binding 2a)
- lmo4la (LIM domain only 4-like a)
- loxl2a (lysyl oxidase like 2a)
- lpp (LIM domain containing preferred translocation partner in lipoma)
- lrp1aa (low density lipoprotein receptor-related protein 1Aa)
- lyve1b (lymphatic vessel endothelial hyaluronic receptor 1b)
- mb (myoglobin)
- mcamb (melanoma cell adhesion molecule b)
- notch1b (notch receptor 1b)
- notchl (notch receptor, like)
- nr2f1a (nuclear receptor subfamily 2, group F, member 1a)
- nrarpa (NOTCH regulated ankyrin repeat protein a)
- nrp1b (neuropilin 1b)
- ntn4 (netrin 4)
- nus1 (NUS1 dehydrodolichyl diphosphate synthase subunit)
- pak1 (p21 protein (Cdc42/Rac)-activated kinase 1)
- pdgfba (platelet derived growth factor subunit Ba)
- pdgfrb (platelet-derived growth factor receptor, beta polypeptide)
- plekhg5a (pleckstrin homology domain containing, family G (with RhoGef domain) member 5a)
- plk2b (polo-like kinase 2b (Drosophila))
- plvapb (plasmalemma vesicle associated protein b)
- plxnd1 (plexin D1)
- prox1a (prospero homeobox 1a)
- ptprb (protein tyrosine phosphatase receptor type b)
- ptprbl (protein tyrosine phosphatase receptor type B, like)
- rasgrp3 (RAS guanyl releasing protein 3 (calcium and DAG-regulated))
- rasip1 (Ras interacting protein 1)
- rhocb (ras homolog family member Cb)
- robo4 (roundabout, axon guidance receptor, homolog 4 (Drosophila))
- rprma (reprimo, TP53 dependent G2 arrest mediator candidate a)
- rprmb (reprimo, TP53 dependent G2 arrest mediator candidate b)
- rprml (reprimo-like)
- sema4c (sema domain, immunoglobulin domain (Ig), transmembrane domain (TM) and short cytoplasmic domain, (semaphorin) 4C)
- sfrp5 (secreted frizzled-related protein 5)
- sh3gl3b (SH3-domain GRB2-like 3b)
- she (Src homology 2 domain containing E)
- si:dkeyp-97a10.2 (si:dkeyp-97a10.2)
- slc20a1a (solute carrier family 20 member 1a)
- socs1a (suppressor of cytokine signaling 1a)
- sox18 (SRY-box transcription factor 18)
- sox7 (SRY-box transcription factor 7)
- st3gal4 (ST3 beta-galactoside alpha-2,3-sialyltransferase 4)
- st8sia6 (ST8 alpha-N-acetyl-neuraminide alpha-2,8-sialyltransferase 6)
- stab1 (stabilin 1)
- stab2 (stabilin 2)
- sult2st1 (sulfotransferase family 2, cytosolic sulfotransferase 1)
- tagln2 (transgelin 2)
- tgfbr3 (transforming growth factor, beta receptor III)
- tm4sf1 (transmembrane 4 L six family member 1)
- trim33 (tripartite motif containing 33)
- tspan18a (tetraspanin 18a)
- unc5b (unc-5 netrin receptor B)
- vap (vascular associated protein)
- vwf (von Willebrand factor)
- wu:fc25e04 (wu:fc25e04)
- wu:fd56d05 (wu:fd56d05)
- wu:fj67h05 (wu:fj67h05)
- yrk (Yes-related kinase)

Identifier: ZFA:0005037
Parent terms: is a anatomical entity; is a vasculature; part of post-vent region
Child terms with annotated genes: caudal artery (18); caudal vein (6); posterior caudal vein (12); intersegmental vessel (131); dorsal longitudinal anastomotic vessel (20); parachordal vessel (1)
